# EPHB6 (EPH receptor B6)

Organism: Homo sapiens
Source: KEA3, STRING.bind library
Content: physical partners from STRING

Interacting proteins (43):
- A1BG-AS1 (A1BG antisense RNA 1)
- AP2A1 (adaptor related protein complex 2 subunit alpha 1)
- AP2A2 (adaptor related protein complex 2 subunit alpha 2)
- AP2B1 (adaptor related protein complex 2 subunit beta 1)
- AP2M1 (adaptor related protein complex 2 subunit mu 1)
- AP2S1 (adaptor related protein complex 2 subunit sigma 1)
- ARHGEF7 (Rho guanine nucleotide exchange factor 7)
- BIRC6 (baculoviral IAP repeat containing 6)
- CASK (calcium/calmodulin dependent serine protein kinase)
- CLTA (clathrin light chain A)
- CLTB (clathrin light chain B)
- CLTC (clathrin heavy chain)
- CLTCL1 (clathrin heavy chain like 1)
- DLG5 (discs large MAGUK scaffold protein 5)
- DNM1 (dynamin 1)
- EFNA1 (ephrin A1)
- EFNA2 (ephrin A2)
- EFNA3 (ephrin A3)
- EFNA4 (ephrin A4)
- EFNA5 (ephrin A5)
- EFNB1 (ephrin B1)
- EFNB2 (ephrin B2)
- EFNB3 (ephrin B3)
- EPHA2 (EPH receptor A2)
- FYN (FYN proto-oncogene, Src family tyrosine kinase)
- GIT1 (GIT ArfGAP 1)
- GRAP (GRB2 related adaptor protein)
- GRAP2 (GRB2 related adaptor protein 2)
- GRAPL (GRB2 related adaptor protein like)
- GRB2 (growth factor receptor bound protein 2)
- GRID2IP (Grid2 interacting protein)
- IGDCC3 (immunoglobulin superfamily DCC subclass member 3)
- LNX1 (ligand of numb-protein X 1)
- MAGI3 (membrane associated guanylate kinase, WW and PDZ domain containing 3)
- NCK2 (NCK adaptor protein 2)
- PAK1 (p21 (RAC1) activated kinase 1)
- PAK2 (p21 (RAC1) activated kinase 2)
- PAK3 (p21 (RAC1) activated kinase 3)
- PATJ (PATJ crumbs cell polarity complex component)
- PDZD2 (PDZ domain containing 2)
- RAC1 (Rac family small GTPase 1)
- SDCBP (syndecan binding protein)
- SGK3 (serum/glucocorticoid regulated kinase family member 3)
